# cortical microtubule organization (GO:0043622)

Organism: Rattus norvegicus
Source: miEAA, GO Annotations indirect mature

microRNAs (1):
- rno-miR-139-5p
